# canonical Wnt signaling pathway (GO:0060070)

Organism: Caenorhabditis elegans
Source: WormEnrichr library Coexpression Predicted GO Biological Process 2018
Set type: genes predicted for the term from their co-expression with genes already linked to it

Genes (200):
mig-2, C56E6.2, cki-1, dpy-14, cdc-25.2, vav-1, let-418, dgn-1, let-19, mks-3, mps-2, unc-130, ldb-1, cls-3, tbx-2, ptp-3, plr-1, ttx-1, cfz-2, egl-27, ced-11, sma-1, ddr-1, alg-2, ergi-1,
pop-1, unc-73, dma-1, ham-2, unc-70, col-121, klp-20, bet-1, dpy-27, cwn-2, clec-78, mls-2, pha-4, dpy-17, dlg-1, chd-3, unc-34, ceh-20, cdh-3, nono-1, cnd-1, rho-1, cht-1, kal-1, hlh-14,
epc-1, toca-1, cst-1, spat-3, pros-1, ftt-2, mig-10, pha-2, coh-1, sdn-1, atf-2, lit-1, lad-2, hch-1, che-2, Y67D8C.9, lin-10, unc-84, ceh-36, afd-1, lin-59, ast-1, snx-27, cdh-4, lin-66,
ptrn-1, mbk-2, set-16, cam-1, sor-1, elks-1, mab-20, sup-12, mig-13, magi-1, cwn-1, unc-33, hbl-1, dys-1, sup-26, daf-19, hst-3.2, gldi-4, ceh-34, jmjd-3.1, lgl-1, ajm-1, unc-3, exc-4, tlp-1,
C17H11.6, epg-7, aat-3, ceh-6, shn-1, goa-1, ccep-290, plx-2, zag-1, ten-1, hlb-1, asd-2, ces-1, ceh-32, nsy-1, twk-11, daf-3, cdc-14, alg-1, nab-1, unc-44, gap-2, sym-2, sma-9, casc-3,
twf-2, sup-37, eya-1, jac-1, syd-2, lrch-1, nsy-4, dpy-22, egl-46, lin-17, cnt-2, dep-1, unc-6, gei-4, syg-1, grdn-1, fmi-1, hmp-1, pqn-80, nhr-25, myrf-2, wts-1, tsp-21, lim-7, W03F9.4,
vab-23, unc-5, hmr-1, rhgf-2, elt-6, frm-2, aqp-2, unc-115, elt-1, sax-3, tol-1, zoo-1, let-526, ceh-22, sam-10, cbp-1, smp-1, pbrm-1, vab-3, mig-15, F47G4.4, B0198.3, syg-2, src-1, fox-1,
pkn-1, egl-30, vab-1, efn-2, spc-1, madd-2, ina-1, unc-129, rabr-1, crb-1, ags-3, daf-1, col-76, R09E10.5, dsh-1, sop-2, F14B4.1, mec-8, ebax-1, mel-11, cpd-2, zfp-1, efn-4, marc-4, ceh-27
